GO Biological Process Annotations
Organism: Homo sapiens
Source: Harmonizome
curated annotations of genes with biological processes

HLA-DOA, HLA-DOB, PYCARD, TREM2 (regulation of antigen processing and presentation of peptide antigen via mhc class ii; Any process that modulates the frequency, rate, or extent of antigen processing and presentation of peptide antigen via MHC class II. (Gene Ontology, GO_0002586))
B4GALT1, BAX, VDR (positive regulation of apoptotic process involved in morphogenesis; Any process that activates or increases the frequency, rate or extent of apoptotic process involved in morphogenesis. (Gene Ontology, GO_1902339))
MSTN (negative regulation of skeletal muscle tissue growth; Any process that stops, prevents, or reduces the frequency, rate or extent of skeletal muscle growth. (Gene Ontology, GO_0048632))
TNFRSF11A, TNFSF11 (positive regulation of fever generation by positive regulation of prostaglandin secretion; Any process that increases the rate or extent of fever generation via positive regulation of the frequency, rate or extent of the regulated release of a prostaglandin from a cell. (Gene Ontology, GO_0071812))
CD59 (negative regulation of activation of membrane attack complex; Any process that stops, prevents, or reduces the frequency, rate or extent of the activation of the membrane attack complex components of the complement cascade. (Gene Ontology, GO_0001971))
CARTPT, HCRT, IL6, ITGA2, TNR (positive regulation of transmission of nerve impulse; Any process that activates, maintains or increases the frequency, rate or extent of transmission of a nerve impulse, the sequential electrochemical polarization and depolarization that travels across the membrane of a neuron in response to stimulation. (Gene Ontology, GO_0051971))
SLC25A17, SLC25A26, SLC25A42, SLC28A2, SLC28A3, SLC35B2 (purine-containing compound transmembrane transport; The directed movement of a purine-containing compound across a membrane. A purine-containing compound is any compound that contains purine or a formal derivative thereof. (Gene Ontology, GO_0072530))
NOD2 (positive regulation of antimicrobial peptide biosynthetic process; Any process that activates or increases the frequency, rate, or extent of antimicrobial peptide biosynthesis. (Gene Ontology, GO_0002807))
CYP27B1, FGF23, VDR (regulation of vitamin d 24-hydroxylase activity; Any process that modulates the rate, frequency or extent of vitamin D 24-hydroxylase activity. Vitamin D 24-hydroxylase activity catalyzes the hydroxylation of C-24 of any form of vitamin D. (Gene Ontology, GO_0010979))
EIF2AK2 (evasion or tolerance of host defense response; Any process, either active or passive, by which an organism avoids or tolerates the effects of its host organism's defense response. The host defense response is mounted by the host in response to the presence of the organism. The host is defined as the larger of the organisms involved in a symbiotic interaction. (Gene Ontology, GO_0030682))
NRP1, PLXNA3, PLXNA4, SEMA3A, SEMA3F (semaphorin-plexin signaling pathway involved in axon guidance; Any semaphorin-plexin signaling pathway that is involved in axon guidance. (Gene Ontology, GO_1902287))
STAR (cellular response to luteinizing hormone stimulus; Any process that results in a change in state or activity of a cell (in terms of movement, secretion, enzyme production, gene expression, etc.) as a result of a luteinizing hormone stimulus. (Gene Ontology, GO_0071373))
IFNA2, IFNB1 (negative regulation of t-helper 2 cell cytokine production; Any process that stops, prevents or reduces the frequency, rate or extent of T-helper 2 cell cytokine production. (Gene Ontology, GO_2000552))
CCL21 (positive regulation of myeloid dendritic cell chemotaxis; Any process that activates or increases the frequency, rate or extent of myeloid dendritic cell chemotaxis. (Gene Ontology, GO_2000529))
FOXP3 (positive regulation of cd4-positive, cd25-positive, alpha-beta regulatory t cell differentiation; Any process that activates or increases the frequency, rate or extent of differentiation of CD4-positive, CD25-positive, alpha-beta regulatory T cells. (Gene Ontology, GO_0032831))
HAND2 (positive regulation of semaphorin-plexin signaling pathway involved in outflow tract morphogenesis; Any process that activates or increases the frequency, rate or extent of semaphorin-plexin signaling pathway involved in outflow tract morphogenesis. (Gene Ontology, GO_2000764))
SLC30A2 (positive regulation of sequestering of zinc ion; Any process that increases the rate, frequency, or extent of sequestering of zinc ion. Sequestering of zinc ion is the process of binding or confining zinc ions such that they are separated from other components of a biological system. (Gene Ontology, GO_0061090))
SLC25A6, TGFB1, TLR2 (modulation by symbiont of host immune response; Any process in which an organism modulates the frequency, rate or extent of the immune response of the host organism; the immune response is any immune system process that functions in the calibrated response of an organism to a potential internal or invasive threat. The host is defined as the larger of the organisms involved in a symbiotic interaction. (Gene Ontology, GO_0052553))
RAB14 (phagolysosome assembly involved in apoptotic cell clearance; The process in which a phagosome, a vesicle formed by phagocytosis, fuses with a lysosome as a part of apoptotic cell clearance. (Gene Ontology, GO_0090387))
CABP1, CRHR1, DRD2, DRD4, GNB5 (negative regulation of voltage-gated calcium channel activity; Any process that stops, prevents or reduces the frequency, rate or extent of voltage-gated calcium channel activity. (Gene Ontology, GO_1901386))
CCL19, CD80, HLX, RIPK2, SOCS5 (positive regulation of t-helper 1 cell differentiation; Any process that activates or increases the frequency, rate or extent of T-helper 1 cell differentiation. (Gene Ontology, GO_0045627))
CCR2, FADD (positive regulation of cd8-positive, alpha-beta t cell extravasation; Any process that activates or increases the frequency, rate or extent of CD8-positive, alpha-beta T cell extravasation. (Gene Ontology, GO_2000451))
FURIN (regulation of nerve growth factor production; Any process that modulates the frequency, rate, or extent of production of nerve growth factor (NGF). (Gene Ontology, GO_0032903))
SRGN (maintenance of protease location in t cell secretory granule; A process in which a protease is maintained in a secretory granule in a T cell and prevented from moving elsewhere. (Gene Ontology, GO_0033379))
EIF3A, EIF3D (formation of cytoplasmic translation initiation complex; Joining of the large subunit, with release of IF2/eIF2 and IF3/eIF3. This leaves the functional ribosome at the AUG, with the methionyl/formyl-methionyl-tRNA positioned at the P site. (Gene Ontology, GO_0001732))
ACVR1C, NODAL (negative regulation of chorionic trophoblast cell proliferation; Any process that stops, prevents or reduces the frequency, rate or extent of chorionic trophoblast cell proliferation. (Gene Ontology, GO_1901383))
MEFV (regulation of macrophage inflammatory protein 1 alpha production; Any process that modulates the frequency, rate, or extent of production of macrophage inflammatory protein 1 alpha. (Gene Ontology, GO_0071640))
NOD2 (regulation of antimicrobial peptide production; Any process that modulates the frequency, rate, or extent of antimicrobial peptide production. (Gene Ontology, GO_0002784))
ATP2B4 (negative regulation of cardiac muscle hypertrophy in response to stress; Any process that stops, prevents or reduces the frequency, rate or extent of cardiac muscle hypertrophy in response to stress. (Gene Ontology, GO_1903243))
ADORA2B (regulation of chronic inflammatory response to non-antigenic stimulus; Any process that modulates the frequency, rate, or extent of a chronic inflammatory response to a non-antigenic stimulus. (Gene Ontology, GO_0002880))
